developing vasculature of ovary
Mus musculus, Alliance of Genome Resources curated wild-type expression

Identifier: EMAPA:28888
Parent terms: part of ovary; part of developing vasculature of reproductive system
Aspect: anatomical structure

Genes expressed here (21):
- Kdr (kinase insert domain protein receptor): (TS20, knock-in reporter) PMID:20848132; (TS21, knock-in reporter) PMID:20848132; 2 more
- Mmrn1 (multimerin 1): (TS21, RNA in situ)
- Ccne2 (cyclin E2): (TS21, RNA in situ)
- Kcnj8 (potassium inwardly-rectifying channel, subfamily J, member 8): (TS21, RNA in situ)
- Pam16 (presequence translocase-asssociated motor 16): (TS28, immunohistochemistry) PMID:12704206
- Hbb-bh1 (hemoglobin Z, beta-like embryonic chain): (TS21, RNA in situ)
- Cldn5 (claudin 5): (TS21, RNA in situ)
- Klhl4 (kelch-like 4): (TS21, RNA in situ)
- Myh11 (myosin, heavy polypeptide 11, smooth muscle): (TS23, RNA in situ)
- Actc1 (actin, alpha, cardiac muscle 1): (TS21, RNA in situ)
- Gpr183 (G protein-coupled receptor 183): (TS21, RNA in situ)
- Dll4 (delta like canonical Notch ligand 4): (TS28, RNA in situ) PMID:11798067
- Myl9 (myosin, light polypeptide 9, regulatory): (TS21, RNA in situ)
- Egfl7 (EGF-like domain 7): (TS21, immunohistochemistry) PMID:18556249; (TS28, RNA in situ) PMID:18556249
- Cd34 (CD34 antigen): (TS21, RNA in situ); (TS20, RNA in situ)
- Pecam1 (platelet/endothelial cell adhesion molecule 1): (TS21, immunohistochemistry) PMID:23516551; (TS21, immunohistochemistry) PMID:18423593; 6 more
- Col4a2 (collagen, type IV, alpha 2): (TS20, RNA in situ)
- Efna1 (ephrin A1): (TS21, RNA in situ)
- Col18a1 (collagen, type XVIII, alpha 1): (TS23, RNA in situ)
- Tmem255a (transmembrane protein 255A): (TS21, RNA in situ)
- Tgm5 (transglutaminase 5): (TS21, RNA in situ)
